Organism: Xenopus laevis
Source: Xenbase phenotype annotations

Genes whose perturbation gives this phenotype (2):
- sh3bgr.S (SH3 domain binding glutamate-rich protein S homeolog): mRNA injection PMID:26116879
- sh3bgr.L (SH3 domain binding glutamate-rich protein L homeolog): mRNA injection PMID:26116879

Phenotype: abnormally increased volume of heart
Abnormal(ly) increased volume of heart (Temporary definition).
Identifier: XPO:0115351
